Organism: Homo sapiens
Source: Harmonizome dataset Pathway Commons Protein-Protein Interactions
Set type: interacting protein
Association: protein-protein associations from low-throughput or high-throughput protein-protein interaction data
Measurement: association by data aggregation

Genes (1):
NRF1

Gene set: SLC35B3
solute carrier family 35 (adenosine 3'-phospho 5'-phosphosulfate transporter), member B3. This gene is a member of the solute carrier family. The encoded protein is involved in the transport of 3-prime phosphoadenosine 5-prime phosphosulfate (PAPS) from the nucleus or the cytosol to the Golgi lumen. This gene has been reported to be expressed preferentially in the human colon tissues. Alternative splicing results in multiple transcript variants. [provided by RefSeq, Dec 2013] (NCBI Entrez Gene Database, 51000)
Link: http://www.ncbi.nlm.nih.gov/gene/51000
